Disease: myositis ossificans
Species: Homo sapiens
Database: Rat Genome Database disease ontology annotations
Description: A myositis that is accompanied by ossification of muscle tissue or bony deposits in the muscles.
Identifier: DOID:668
Synonyms: myisitis ossificans; ossification - muscle
Parent terms: is a myositis
Evidence codes: EXP inferred from experiment; IEP expression pattern

Genes annotated directly (2):
- ACVR1 (activin A receptor type 1): EXP from CTD
- BMP4 (bone morphogenetic protein 4): IEP PMID:8678932
